Phenotype: abnormal extracellular matrix morphology
Species: Mus musculus
Database: Mouse Genome Informatics, Mammalian Phenotype annotations of single-gene genotypes
Description: any structural anomaly of the structure lying external to one or more cells, which provides structural support for cells or tissues; in mammals, the extracellular matrix is completely external to the cell
Identifier: MP:0013258
Parent terms: is a cellular phenotype
Child terms with annotated genes: abnormal basement membrane morphology (41); cardiac interstitial fibrosis (52)

Genes whose perturbation gives this phenotype (12):
- Adtrp (androgen dependent TFPI regulating protein): Adtrp<tm1.1Clu>/Adtrp<tm1.1Clu> PMID:30571485
- Antxr1 (anthrax toxin receptor 1): Antxr1<tm1.2Bstc>/Antxr1<tm1.2Bstc> PMID:19622764
- Apmap (adipocyte plasma membrane associated protein): Apmap<tm1.2Jgbs>/Apmap<tm1.2Jgbs> PMID:28559441
- Bicd2 (BICD cargo adaptor 2): Bicd2<tm1.1Hgrd>/Bicd2<tm1.1Hgrd> PMID:24614806
- Col1a1 (collagen, type I, alpha 1): Col1a1<M1Jrt>/Col1a1<+> PMID:24443344
- Fkbp10 (FK506 binding protein 10): Fkbp10<tm2a(EUCOMM)Wtsi>/Fkbp10<tm2a(EUCOMM)Wtsi> PMID:24777781
- Flnb (filamin, beta): Flnb<tm1Vshn>/Flnb<tm1Vshn> PMID:17510210
- Fn1 (fibronectin 1): Fn1<tm1Ksek>/Fn1<tm1Ksek> PMID:12359774
- Impg2 (interphotoreceptor matrix proteoglycan 2): Impg2<em1Xjz>/Impg2<em1Xjz> PMID:32242237
- Pxdn (peroxidasin): Pxdn<mhdakta048>/Pxdn<mhdakta048> PMID:24895407
- Setd7 (SET domain containing (lysine methyltransferase) 7): Setd7<tm1.1Ital>/Setd7<tm1.1Ital> PMID:27292644
- Tcf23 (transcription factor 23): Tcf23<em1Hoi>/Tcf23<em1Hoi> PMID:39014976

Further genes annotated to more specific terms (91):
- Aars1 (alanyl-tRNA synthetase 1)
- Ace2 (angiotensin converting enzyme 2)
- Adgrg1 (adhesion G protein-coupled receptor G1)
- Adm (adrenomedullin)
- Agtr1a (angiotensin II receptor, type 1a)
- Akap13 (A kinase anchor protein 13)
- Asxl2 (ASXL transcriptional regulator 2)
- Atp13a3 (ATPase type 13A3)
- Atp2a2 (ATPase, Ca++ transporting, cardiac muscle, slow twitch 2)
- B4gat1 (beta-1,4-glucuronyltransferase 1)
- Bcl6 (B cell leukemia/lymphoma 6)
- Cap2 (cyclase associated actin cytoskeleton regulatory protein 2)
- Cav2 (caveolin 2)
- Chchd10 (coiled-coil-helix-coiled-coil-helix domain containing 10)
- Cmya5 (cardiomyopathy associated 5)
- Col13a1 (collagen, type XIII, alpha 1)
- Col17a1 (collagen, type XVII, alpha 1)
- Col18a1 (collagen, type XVIII, alpha 1)
- Col4a1 (collagen, type IV, alpha 1)
- Col4a3 (collagen, type IV, alpha 3)
- Crim1 (cysteine rich transmembrane BMP regulator 1)
- Crppa (CDP-L-ribitol pyrophosphorylase A)
- Csrp3 (cysteine and glycine-rich protein 3)
- Ctnnal1 (catenin alpha like 1)
- Ctsl (cathepsin L)
- Des (desmin)
- Dnm1l (dynamin 1-like)
- Fbxw5 (F-box and WD-40 domain protein 5)
- Fktn (fukutin)
- Flrt3 (fibronectin leucine rich transmembrane protein 3)
- Foxc1 (forkhead box C1)
- Fras1 (Fraser extracellular matrix complex subunit 1)
- Gas2 (growth arrest specific 2)
- Gas2l3 (growth arrest-specific 2 like 3)
- Gt(ROSA)26Sor (gene trap ROSA 26, Philippe Soriano)
- Hey2 (hairy/enhancer-of-split related with YRPW motif 2)
- Hspg2 (perlecan (heparan sulfate proteoglycan 2))
- Ighmbp2 (immunoglobulin mu DNA binding protein 2)
- Ilk (integrin linked kinase)
- Itga6 (integrin alpha 6)
- Itgb8 (integrin beta 8)
- Knk
- Lama2 (laminin, alpha 2)
- Lama4 (laminin, alpha 4)
- Lama5 (laminin, alpha 5)
- Lamc1 (laminin, gamma 1)
- Lamc2 (laminin, gamma 2)
- Lmna (lamin A)
- Mmp14 (matrix metallopeptidase 14 (membrane-inserted))
- mt-Co1 (cytochrome c oxidase I, mitochondrial)
- Mybpc3 (myosin binding protein C, cardiac)
- Myh10 (myosin, heavy polypeptide 10, non-muscle)
- Myh6 (myosin, heavy polypeptide 6, cardiac muscle, alpha)
- Mylk3 (myosin light chain kinase 3)
- Myo7a (myosin VIIA)
- Mypn (myopalladin)
- Nek6 (NIMA (never in mitosis gene a)-related expressed kinase 6)
- Nid1 (nidogen 1)
- Nono (non-POU-domain-containing, octamer binding protein)
- Nox4 (NADPH oxidase 4)
- Npr1 (natriuretic peptide receptor 1)
- Npy1r (neuropeptide Y receptor Y1)
- Opa3 (optic atrophy 3)
- P4ha1 (procollagen-proline, 2-oxoglutarate 4-dioxygenase (proline 4-hydroxylase), alpha 1 polypeptide)
- Pdgfrb (platelet derived growth factor receptor, beta polypeptide)
- Plat (plasminogen activator, tissue)
- Plau (plasminogen activator, urokinase)
- Plod3 (procollagen-lysine, 2-oxoglutarate 5-dioxygenase 3)
- Pomgnt1 (protein O-linked mannose beta 1,2-N-acetylglucosaminyltransferase)
- Pomgnt2 (protein O-linked mannose beta 1,4-N-acetylglucosaminyltransferase 2)
- Ppp3r1 (protein phosphatase 3, regulatory subunit B, alpha isoform (calcineurin B, type I))
- Raf1 (Raf1 proto-oncogene, serine/threonine kinase)
- Reck (reversion-inducing-cysteine-rich protein with kazal motifs)
- Rtl1 (retrotransposon Gaglike 1)
- Slc2a4 (solute carrier family 2 (facilitated glucose transporter), member 4)
- Slc31a1 (solute carrier family 31, member 1)
- Slc4a1 (solute carrier family 4 (anion exchanger), member 1)
- Slc8a1 (solute carrier family 8 (sodium/calcium exchanger), member 1)
- Sos1 (SOS Ras/Rac guanine nucleotide exchange factor 1)
- Spint1 (serine protease inhibitor, Kunitz type 1)
- Tbc1d25 (TBC1 domain family, member 25)
- Tlr2 (toll-like receptor 2)
- Tnnc1 (troponin C, cardiac/slow skeletal)
- Tnni3 (troponin I, cardiac 3)
- Tnnt2 (troponin T2, cardiac)
- Ttn (titin)
- Uvrag (UV radiation resistance associated gene)
- Wrn (Werner syndrome RecQ like helicase)
- Xirp1 (xin actin-binding repeat containing 1)
- Xlch
- Zmpste24 (zinc metallopeptidase, STE24)
